# developmental and epileptic encephalopathy 109

Organism: Mus musculus
Source: Alliance of Genome Resources disease annotations
Evidence codes: IEA electronic annotation

A developmental and epileptic encephalopathy characterized by onset of various types of seizures in the first months or years of life that has material basis in heterozygous mutation in the FZR1 gene on chromosome 19p13.

Associated genes (1):
- Fzr1 (fizzy and cell division cycle 20 related 1): implicated via orthology, IEA based on FZR1 (Hsa), fzr (Dme)

Identifier: DOID:0070378
Synonyms: DEE109; FZR1-RELATED CONDITION
Parent terms: is a autosomal dominant disease; is a developmental and epileptic encephalopathy
